# Tuberculosis, Pulmonary

Organism: Homo sapiens
Source: miEAA, HMDD precursor

microRNAs (42):
hsa-mir-424 hsa-mir-499a hsa-mir-550b-2 hsa-mir-618 hsa-let-7g hsa-mir-196a-2 hsa-mir-204 hsa-mir-342 hsa-mir-181b-2 hsa-mir-451a hsa-mir-31 hsa-mir-206 hsa-mir-329-2 hsa-mir-421 hsa-mir-147b hsa-mir-192 hsa-mir-3179-2 hsa-mir-486-1 hsa-mir-3179-3 hsa-mir-130b hsa-mir-550a-1 hsa-mir-302a hsa-mir-3179-1 hsa-mir-329-1 hsa-mir-146a
hsa-mir-19b-2 hsa-mir-520d hsa-mir-149 hsa-mir-181b-1 hsa-mir-144 hsa-mir-550b-1 hsa-mir-550a-2 hsa-mir-640 hsa-mir-155 hsa-mir-21 hsa-mir-200c hsa-mir-29a hsa-mir-147a hsa-mir-548b hsa-mir-223 hsa-mir-30b hsa-mir-550a-3
